# Weill-Marchesani syndrome

Organism: Rattus norvegicus
Source: Alliance of Genome Resources disease annotations
Evidence codes: IEA electronic annotation

A syndrome characterized by short stature, brachycephaly and other facial abnormalities, brachydactyly, joint stiffness and distinctive ocular abnormalities.

Associated genes (4):
- Adamts10 (ADAM metallopeptidase with thrombospondin type 1 motif, 10): implicated via orthology, IEA based on Adamts10 (Mmu)
- Adamts17 (ADAM metallopeptidase with thrombospondin type 1 motif, 17): implicated via orthology, IEA based on Adamts17 (Mmu)
- Fbn1 (fibrillin 1): implicated via orthology, IEA based on FBN1 (Hsa), Fbn1 (Mmu)
- Tnf (tumor necrosis factor): marker via orthology, IEA based on TNF (Hsa)

Further genes annotated to more specific terms (1):
Ltbp2

Identifier: DOID:0050475
Synonyms: congenital mesodermal dysmorphodystrophies; congenital mesodermal dysmorphodystrophy; congenital mesodermal dystrophy; Marchesani Syndrome; Marchesani-Weill syndromes; spherophakia brachymorphia syndrome
Parent terms: is a autosomal genetic disease; is a syndrome; is a Hereditary Eye Diseases; is a Multiple Abnormalities; is a Dwarfism
Child terms with annotated genes: Weill-Marchesani syndrome 1 (1); Weill-Marchesani syndrome 2 (1); Weill-Marchesani syndrome 3 (1); Weill-Marchesani syndrome 4 (1)
